# Lymphatic system disease

Organism: Homo sapiens
Source: Enrichr library Jensen DISEASES
Set type: genes associated with a disease
Resource: http://diseases.jensenlab.org/

Genes (18):
- CD2 (CD2 molecule)
- ITGAX (integrin subunit alpha X)
- CD40LG (CD40 ligand)
- ITGAM (integrin subunit alpha M)
- FCGR3B (Fc gamma receptor IIIb)
- PTPRC (protein tyrosine phosphatase receptor type C)
- CD34 (CD34 molecule)
- CD5 (CD5 molecule)
- IFNG (interferon gamma)
- SMUG1 (single-strand-selective monofunctional uracil-DNA glycosylase 1)
- SPN (sialophorin)
- IL1B (interleukin 1 beta)
- FCGR3A (Fc gamma receptor IIIa)
- CD4 (CD4 molecule)
- IL2 (interleukin 2)
- CD79A (CD79a molecule)
- B2M (beta-2-microglobulin)
- CD8A (CD8 subunit alpha)
